Organism: Homo sapiens
Source: DisGeNET, all sources
Class: Anatomical Abnormality

Score 0.1 to 0.3 (25):
- ABCA4 (ATP binding cassette subfamily A member 4)
- CACNA1F (calcium voltage-gated channel subunit alpha1 F)
- CDH3 (cadherin 3)
- GNAT1 (G protein subunit alpha transducin 1)
- GNB3 (G protein subunit beta 3)
- GRM6 (glutamate metabotropic receptor 6)
- TRPM1 (transient receptor potential cation channel subfamily M member 1)
- PCYT1A (phosphate cytidylyltransferase 1A, choline)
- PDE6B (phosphodiesterase 6B)
- PRPH2 (peripherin 2)
- RHO (rhodopsin)
- GRK1 (G protein-coupled receptor kinase 1)
- SAG (S-antigen visual arrestin)
- ELOVL4 (ELOVL fatty acid elongase 4)
- PROM1 (prominin 1)
- SLC24A1 (solute carrier family 24 member 1)
- CNGB3 (cyclic nucleotide gated channel subunit beta 3)
- CABP4 (calcium binding protein 4)
- NYX (nyctalopin)
- SLC52A2 (solute carrier family 52 member 2)
- CACNA2D4 (calcium voltage-gated channel auxiliary subunit alpha2delta 4)
- SLC52A3 (solute carrier family 52 member 3)
- RD3 (RD3 regulator of GUCY2D)
- LRIT3 (leucine rich repeat, Ig-like and transmembrane domains 3)
- GPR179 (G protein-coupled receptor 179)

Disease: Abnormality of macular pigmentation
UMLS: C4024756
